# 17495134-TableS1

Organism: Homo sapiens
Source: Harmonizome dataset GeneSigDB Published Gene Signatures
Set type: PubMedID
Association: gene-PubMedID associations by PubMedID of publication reporting gene signature
Measurement: association by data aggregation

Genes (95):
- ALDH1A2 (aldehyde dehydrogenase 1 family member A2)
- ANXA2 (annexin A2)
- AQP3 (aquaporin 3 (Gill blood group))
- ASPM (assembly factor for spindle microtubules)
- AURKB (aurora kinase B)
- BIRC5 (baculoviral IAP repeat containing 5)
- C1QTNF4 (C1q and TNF related 4)
- CBX1 (chromobox 1)
- CCDC167 (coiled-coil domain containing 167)
- CCDC34 (coiled-coil domain containing 34)
- CCNB2 (cyclin B2)
- CCND2 (cyclin D2)
- CD2 (CD2 molecule)
- CD34 (CD34 molecule)
- CD8A (CD8 subunit alpha)
- CDC25A (cell division cycle 25A)
- CDCA3 (cell division cycle associated 3)
- CDCA7 (cell division cycle associated 7)
- CDK1 (cyclin dependent kinase 1)
- CDKN3 (cyclin dependent kinase inhibitor 3)
- CENPM (centromere protein M)
- CENPN (centromere protein N)
- CENPW (centromere protein W)
- CEP128 (centrosomal protein 128)
- CHI3L2 (chitinase 3 like 2)
- CLIP2 (CAP-Gly domain containing linker protein 2)
- COL24A1 (collagen type XXIV alpha 1 chain)
- CTSW (cathepsin W)
- CYTL1 (cytokine like 1)
- DENND2D (DENN domain containing 2D)
- DPYSL2 (dihydropyrimidinase like 2)
- DYNC2I2 (dynein 2 intermediate chain 2)
- E2F7 (E2F transcription factor 7)
- EPB41L2 (erythrocyte membrane protein band 4.1 like 2)
- FBXO5 (F-box protein 5)
- FES (FES proto-oncogene, tyrosine kinase)
- FHL1 (four and a half LIM domains 1)
- FLOT1 (flotillin 1)
- FLT3 (fms related receptor tyrosine kinase 3)
- FNDC3B (fibronectin type III domain containing 3B)
- GINS2 (GINS complex subunit 2)
- GPRASP2 (G protein-coupled receptor associated sorting protein 2)
- HELLS (helicase, lymphoid specific)
- HK2 (hexokinase 2)
- HMGB2 (high mobility group box 2)
- HMGB3 (high mobility group box 3)
- HNRNPLL (heterogeneous nuclear ribonucleoprotein L like)
- HSH2D (hematopoietic SH2 domain containing)
- IGF2BP2 (insulin like growth factor 2 mRNA binding protein 2)
- IL23A (interleukin 23 subunit alpha)
- IL4R (interleukin 4 receptor)
- KIF14 (kinesin family member 14)
- KIF23 (kinesin family member 23)
- LAT (linker for activation of T cells)
- LATS2 (large tumor suppressor kinase 2)
- LEF1 (lymphoid enhancer binding factor 1)
- LYN (LYN proto-oncogene, Src family tyrosine kinase)
- MBOAT7 (membrane bound acylglycerophosphatidylinositol O-acyltransferase MBOAT7)
- MCUB (mitochondrial calcium uniporter dominant negative subunit beta)
- MGLL (monoglyceride lipase)
- MKI67 (marker of proliferation Ki-67)
- MYH10 (myosin heavy chain 10)
- NSMCE1 (NSE1 component of SMC5/6 complex)
- NUF2 (NUF2 component of NDC80 kinetochore complex)
- OXCT1 (3-oxoacid CoA-transferase 1)
- P2RX1 (purinergic receptor P2X 1)
- PARD3 (par-3 family cell polarity regulator)
- PBK (PDZ binding kinase)
- PHGDH (phosphoglycerate dehydrogenase)
- PKIA (cAMP-dependent protein kinase inhibitor alpha)
- PMM1 (phosphomannomutase 1)
- PNKD (PNKD metallo-beta-lactamase domain containing)
- RASGRP1 (RAS guanyl releasing protein 1)
- RPA3 (replication protein A3)
- RPL39L (ribosomal protein L39 like)
- RRM2 (ribonucleotide reductase regulatory subunit M2)
- SAC3D1 (SAC3 domain containing 1)
- SH3RF1 (SH3 domain containing ring finger 1)
- SHISA2 (shisa family member 2)
- SMC4 (structural maintenance of chromosomes 4)
- SPTLC2 (serine palmitoyltransferase long chain base subunit 2)
- SUCLG2 (succinate-CoA ligase GDP-forming subunit beta)
- TENT5A (terminal nucleotidyltransferase 5A)
- TFPI (tissue factor pathway inhibitor)
- TGFB1 (transforming growth factor beta 1)
- TIPIN (TIMELESS interacting protein)
- TJP2 (tight junction protein 2)
- TMEM14A (transmembrane protein 14A)
- TMSB15A (thymosin beta 15A)
- TMSB15B (thymosin beta 15B)
- TMT1A (thiol methyltransferase 1A)
- TNFRSF18 (TNF receptor superfamily member 18)
- UBE2C (ubiquitin conjugating enzyme E2 C)
- ZNF165 (zinc finger protein 165)
- ZWINT (ZW10 interacting kinetochore protein)

Study: PMID:17495134
Link: http://genesigdb.org/genesigdb/signaturedetail.jsp?signatureId=17495134-TableS1
